Gene set: GOBP_POLY_N_ACETYLLACTOSAMINE_METABOLIC_PROCESS
Species: Homo sapiens
Database: MSigDB 2026.2.Hs, GO biological process
Description: poly-N-acetyllactosamine metabolic process
Exact source: GO:0030309

Members (7):
GAL3ST3 B3GNT6 B3GNT2 B3GNT3 B3GNT8 B3GNT9 B3GNT4
